Organism: Rattus norvegicus
Source: Rat Genome Database Pathway Ontology annotations
Evidence codes: ISO sequence orthology

Genes annotated directly (5):
- Ncbp1 (nuclear cap binding protein subunit 1): ISO PMID:24354960
- Rngtt (RNA guanylyltransferase and 5'-phosphatase): ISO PMID:24354960
- Rnmt (RNA (guanine-7-) methyltransferase): ISO PMID:24354960
- Ncbp2 (nuclear cap binding protein subunit 2): ISO PMID:24354960
- Ramac (RNA guanine-7 methyltransferase activating subunit): ISO PMID:24354960

Pathway: 5'-end pre-mRNA capping pathway
5'-end capping occurs earlier in transcription and, along with phosphorylation of pol II, promotes productive elongation.
Identifier: PW:0001578
Parent terms: is a mRNA maturation pathway
